REST (RE1 silencing transcription factor) (part 1 of 5)
Homo sapiens, TFLink, small- and large-scale evidence

Targets (15863):
A1BG, A1CF, A2M, A3GALT2, AAAS, AACS, AADAC, AADAT, AAGAB, AAK1, AAMDC, AAMP, AANAT, AAR2, AARS1, AARS2, AARSD1, AASDH, AASDHPPT, AASS, AATF, ABAT, ABCA1, ABCA10, ABCA2,
ABCA3, ABCA4, ABCA5, ABCA6, ABCA7, ABCA8, ABCB1, ABCB10, ABCB11, ABCB4, ABCB6, ABCB7, ABCB8, ABCB9, ABCC1, ABCC10, ABCC11, ABCC12, ABCC2, ABCC3, ABCC4, ABCC5, ABCC8, ABCD1, ABCD2,
ABCD3, ABCD4, ABCE1, ABCF1, ABCF2, ABCF3, ABCG1, ABCG2, ABCG4, ABCG5, ABCG8, ABHD1, ABHD10, ABHD11, ABHD12, ABHD13, ABHD14A, ABHD14A-ACY1, ABHD14B, ABHD15, ABHD16A, ABHD17A, ABHD17B, ABHD17C, ABHD18,
ABHD2, ABHD3, ABHD4, ABHD5, ABHD6, ABHD8, ABI1, ABI2, ABI3, ABI3BP, ABITRAM, ABL1, ABL2, ABLIM1, ABLIM2, ABLIM3, ABR, ABRACL, ABRAXAS1, ABRAXAS2, ABT1, ABTB1, ABTB2, ABTB3, ACAA1,
ACAA2, ACACA, ACACB, ACAD10, ACAD11, ACAD8, ACAD9, ACADL, ACADM, ACADS, ACADSB, ACADVL, ACAN, ACAP1, ACAP2, ACAP3, ACAT1, ACAT2, ACBD3, ACBD4, ACBD5, ACBD6, ACBD7, ACCS, ACD,
ACE, ACER2, ACER3, ACHE, ACIN1, ACKR1, ACKR2, ACKR4, ACLY, ACMSD, ACO1, ACO2, ACOT1, ACOT11, ACOT12, ACOT13, ACOT2, ACOT6, ACOT7, ACOT8, ACOT9, ACOX1, ACOX2, ACOX3, ACP1,
ACP2, ACP3, ACP5, ACP6, ACP7, ACRBP, ACSBG2, ACSF2, ACSF3, ACSL1, ACSL3, ACSL4, ACSL5, ACSL6, ACSM1, ACSM2A, ACSM2B, ACSM3, ACSM4, ACSM5, ACSS1, ACSS2, ACSS3, ACTA1, ACTA2,
ACTB, ACTC1, ACTG1, ACTG2, ACTL6A, ACTL6B, ACTMAP, ACTN1, ACTN2, ACTN3, ACTN4, ACTR10, ACTR1A, ACTR1B, ACTR2, ACTR3, ACTR3B, ACTR3C, ACTR5, ACTR6, ACTR8, ACTRT3, ACVR1, ACVR1B, ACVR1C,
ACVR2A, ACVR2B, ACVRL1, ACY1, ACY3, ACYP1, ACYP2, ADA, ADA2, ADAD2, ADAM10, ADAM11, ADAM12, ADAM15, ADAM17, ADAM19, ADAM22, ADAM23, ADAM28, ADAM29, ADAM32, ADAM8, ADAM9, ADAMTS1, ADAMTS10,
ADAMTS12, ADAMTS14, ADAMTS15, ADAMTS16, ADAMTS17, ADAMTS18, ADAMTS19, ADAMTS2, ADAMTS3, ADAMTS4, ADAMTS5, ADAMTS6, ADAMTS7, ADAMTS9, ADAMTSL1, ADAMTSL2, ADAMTSL4, ADAMTSL5, ADAP1, ADAP2, ADAR, ADARB1, ADARB2, ADAT1, ADAT2,
ADAT3, ADCK1, ADCK2, ADCK5, ADCY1, ADCY10, ADCY3, ADCY5, ADCY6, ADCY7, ADCY8, ADCY9, ADCYAP1, ADCYAP1R1, ADD1, ADD2, ADD3, ADGB, ADGRA2, ADGRA3, ADGRB1, ADGRB2, ADGRB3, ADGRD1, ADGRD2,
ADGRE1, ADGRE2, ADGRE3, ADGRE5, ADGRF3, ADGRF4, ADGRF5, ADGRG1, ADGRG3, ADGRG4, ADGRG6, ADGRG7, ADGRL1, ADGRL2, ADGRL3, ADGRV1, ADH1A, ADH1B, ADH1C, ADH4, ADH5, ADH6, ADH7, ADHFE1, ADI1,
ADIPOR1, ADIPOR2, ADIRF, ADISSP, ADK, ADM, ADM2, ADM5, ADNP, ADNP2, ADO, ADORA1, ADORA2A, ADORA2B, ADORA3, ADPGK, ADPRH, ADPRHL1, ADPRM, ADPRS, ADRA1A, ADRA1B, ADRA1D, ADRA2A, ADRA2B,
ADRA2C, ADRB1, ADRM1, ADSL, ADSS1, ADSS2, ADTRP, AEBP1, AEBP2, AEN, AFAP1, AFAP1L1, AFAP1L2, AFDN, AFF1, AFF2, AFF3, AFF4, AFG1L, AFG2A, AFG2B, AFG3L2, AFM, AFMID, AFP,
AFTPH, AGA, AGAP1, AGAP2, AGAP3, AGBL1, AGBL2, AGBL3, AGBL4, AGBL5, AGER, AGFG1, AGFG2, AGGF1, AGK, AGL, AGMAT, AGMO, AGO1, AGO2, AGO3, AGO4, AGPAT1, AGPAT2, AGPAT3,
AGPAT4, AGPAT5, AGPS, AGR2, AGRN, AGRP, AGT, AGTPBP1, AGTR1, AGTRAP, AGXT, AHCTF1, AHCY, AHCYL1, AHCYL2, AHDC1, AHI1, AHNAK, AHNAK2, AHR, AHRR, AHSA1, AHSA2P, AHSG, AIDA,
AIF1, AIF1L, AIFM1, AIFM2, AIFM3, AIG1, AIM2, AIMP1, AIMP2, AIP, AIPL1, AIRE, AIRIM, AJAP1, AJM1, AJUBA, AK1, AK2, AK3, AK4, AK5, AK6, AK7, AK8, AK9,
AKAIN1, AKAP1, AKAP10, AKAP11, AKAP12, AKAP13, AKAP17A, AKAP19, AKAP3, AKAP5, AKAP6, AKAP7, AKAP8, AKAP8L, AKAP9, AKIP1, AKIRIN1, AKIRIN2, AKNAD1, AKR1A1, AKR1B1, AKR1B10, AKR1B15, AKR1C1, AKR1C2,
AKR1C3, AKR1C4, AKR1D1, AKR1E2, AKR7A2, AKR7L, AKT1, AKT1S1, AKT2, AKT3, AKTIP, ALAD, ALAS1, ALB, ALCAM, ALDH16A1, ALDH18A1, ALDH1A1, ALDH1A2, ALDH1B1, ALDH1L1, ALDH1L2, ALDH2, ALDH3A1, ALDH3A2,
ALDH3B1, ALDH3B2, ALDH4A1, ALDH5A1, ALDH6A1, ALDH7A1, ALDH8A1, ALDH9A1, ALDOA, ALDOB, ALDOC, ALG1, ALG10, ALG10B, ALG11, ALG12, ALG13, ALG14, ALG2, ALG3, ALG5, ALG6, ALG8, ALG9, ALK,
ALKAL1, ALKAL2, ALKBH1, ALKBH2, ALKBH3, ALKBH4, ALKBH5, ALKBH6, ALKBH7, ALKBH8, ALMS1, ALOX12B, ALOX15, ALOX5, ALOX5AP, ALOXE3, ALPK1, ALPK2, ALPL, ALS2, ALX1, ALX4, ALYREF, AMACR, AMBN,
AMBP, AMBRA1, AMD1, AMDHD1, AMDHD2, AMER1, AMER2, AMER3, AMFR, AMH, AMHR2, AMIGO1, AMIGO2, AMIGO3, AMMECR1, AMMECR1L, AMN, AMN1, AMOT, AMOTL1, AMOTL2, AMPD2, AMPD3, AMPH, AMY2A,
AMZ1, AMZ2, ANAPC1, ANAPC10, ANAPC11, ANAPC13, ANAPC15, ANAPC16, ANAPC2, ANAPC4, ANAPC5, ANAPC7, ANG, ANGEL1, ANGEL2, ANGPT1, ANGPTL1, ANGPTL2, ANGPTL3, ANGPTL4, ANGPTL6, ANGPTL7, ANGPTL8, ANK1, ANK2,
ANK3, ANKAR, ANKDD1B, ANKEF1, ANKFY1, ANKH, ANKHD1, ANKHD1-EIF4EBP3, ANKIB1, ANKLE1, ANKLE2, ANKMY1, ANKMY2, ANKRA2, ANKRD1, ANKRD10, ANKRD11, ANKRD12, ANKRD13A, ANKRD13B, ANKRD13C, ANKRD13C-DT, ANKRD13D, ANKRD16, ANKRD17,
ANKRD18A, ANKRD18B, ANKRD2, ANKRD20A2P, ANKRD20A4P, ANKRD22, ANKRD23, ANKRD24, ANKRD26, ANKRD27, ANKRD28, ANKRD29, ANKRD31, ANKRD33, ANKRD33B, ANKRD34A, ANKRD35, ANKRD36, ANKRD36B, ANKRD36C, ANKRD37, ANKRD39, ANKRD40, ANKRD42, ANKRD44,
ANKRD45, ANKRD46, ANKRD49, ANKRD50, ANKRD52, ANKRD53, ANKRD54, ANKRD55, ANKRD6, ANKRD60, ANKRD62, ANKRD63, ANKRD65, ANKRD7, ANKRD9, ANKS1A, ANKS1B, ANKS3, ANKS4B, ANKS6, ANKUB1, ANKZF1, ANLN, ANO1, ANO10,
ANO3, ANO5, ANO6, ANO7, ANO8, ANO9, ANP32A, ANP32B, ANP32E, ANPEP, ANTKMT, ANTXR1, ANTXR2, ANTXRL, ANXA1, ANXA10, ANXA11, ANXA2, ANXA2R, ANXA3, ANXA4, ANXA5, ANXA6, ANXA7, ANXA8L1,
ANXA9, AOAH, AOC1, AOC2, AOPEP, AOX1, AP1AR, AP1B1, AP1G1, AP1G2, AP1M1, AP1M2, AP1S1, AP1S2, AP1S3, AP2A1, AP2A2, AP2B1, AP2M1, AP2S1, AP3B1, AP3B2, AP3D1, AP3M1, AP3M2,
AP3S1, AP3S2, AP4B1, AP4E1, AP4M1, AP4S1, AP5B1, AP5M1, AP5S1, AP5Z1, APAF1, APBA1, APBA2, APBA3, APBB1, APBB1IP, APBB2, APBB3, APC, APC2, APCDD1L, APEH, APEX1, APEX2, APH1A,
APH1B, API5, APIP, APLF, APLN, APLNR, APLP1, APLP2, APMAP, APOA1, APOA2, APOA5, APOB, APOBEC2, APOBEC3B, APOBEC3C, APOBEC3D, APOBEC3H, APOBR, APOC1, APOC2, APOC3, APOC4, APOD, APOE,
APOF, APOH, APOL1, APOL2, APOL3, APOL4, APOL6, APOLD1, APOM, APOO, APOOL, APP, APPBP2, APPL1, APPL2, APRT, APTX, AQP10, AQP11, AQP4, AQP5, AQP6, AQP7, AQP8, AQP9,
AQR, AR, ARAF, ARAP1, ARAP2, ARAP3, ARB2A, ARC, ARCN1, AREG, AREL1, ARF1, ARF3, ARF4, ARF5, ARF6, ARFGAP1, ARFGAP2, ARFGAP3, ARFGEF1, ARFGEF2, ARFGEF3, ARFIP1, ARFIP2, ARFRP1,
ARG1, ARG2, ARGFX, ARGLU1, ARHGAP1, ARHGAP10, ARHGAP11A, ARHGAP11B, ARHGAP12, ARHGAP15, ARHGAP17, ARHGAP18, ARHGAP19, ARHGAP20, ARHGAP21, ARHGAP22, ARHGAP23, ARHGAP24, ARHGAP25, ARHGAP26, ARHGAP27, ARHGAP28, ARHGAP29, ARHGAP30, ARHGAP31,
ARHGAP32, ARHGAP33, ARHGAP39, ARHGAP4, ARHGAP40, ARHGAP42, ARHGAP44, ARHGAP45, ARHGAP5, ARHGAP6, ARHGAP8, ARHGAP9, ARHGDIA, ARHGDIB, ARHGEF1, ARHGEF10, ARHGEF10L, ARHGEF11, ARHGEF12, ARHGEF16, ARHGEF17, ARHGEF18, ARHGEF19, ARHGEF2, ARHGEF25,
ARHGEF26, ARHGEF28, ARHGEF3, ARHGEF37, ARHGEF38, ARHGEF39, ARHGEF4, ARHGEF40, ARHGEF6, ARHGEF7, ARHGEF9, ARID1A, ARID1B, ARID2, ARID3A, ARID3B, ARID4A, ARID4B, ARID5A, ARID5B, ARIH1, ARIH2, ARIH2OS, ARK2C, ARK2N,
ARL1, ARL10, ARL11, ARL13B, ARL14EP, ARL14EPL, ARL15, ARL16, ARL2, ARL2-SNX15, ARL2BP, ARL3, ARL4A, ARL4C, ARL4D, ARL5A, ARL5B, ARL6, ARL6IP1, ARL6IP4, ARL6IP5, ARL6IP6, ARL8A, ARL8B, ARMC1,
ARMC10, ARMC12, ARMC2, ARMC3, ARMC5, ARMC6, ARMC7, ARMC8, ARMC9, ARMCX1, ARMCX2, ARMCX3, ARMCX4, ARMCX5, ARMCX6, ARMH1, ARMH2, ARMH3, ARMH4, ARNT, ARNT2, ARPC1A, ARPC1B, ARPC2, ARPC3,
ARPC4, ARPC4-TTLL3, ARPC5, ARPC5L, ARPIN, ARPIN-AP3S2, ARPP19, ARPP21, ARR3, ARRB1, ARRB2, ARRDC1, ARRDC2, ARRDC3, ARRDC4, ARSA, ARSB, ARSD, ARSF, ARSG, ARSJ, ARSK, ARSL, ART1, ART4,
ART5, ARTN, ARV1, ARVCF, ARX, ASAH1, ASAH2, ASAH2B, ASAP1, ASAP2, ASAP3, ASB1, ASB10, ASB13, ASB16, ASB3, ASB4, ASB5, ASB6, ASB7, ASB8, ASB9, ASCC1, ASCC2, ASCC3,
ASCL1, ASCL2, ASCL5, ASDURF, ASF1A, ASF1B, ASGR1, ASGR2, ASH1L, ASH2L, ASIC1, ASIC2, ASIC3, ASIC4, ASL, ASMTL, ASNS, ASNSD1, ASPDH, ASPH, ASPHD1, ASPHD2, ASPM, ASPNAT, ASPSCR1,
ASRGL1, ASS1, ASTE1, ASTL, ASTN1, ASTN2, ASXL1, ASXL2, ASXL3, ATAD1, ATAD2, ATAD2B, ATAD3A, ATAD3B, ATAD3C, ATAD5, ATAT1, ATCAY, ATE1, ATF1, ATF2, ATF3, ATF4, ATF5, ATF6,
ATF6B, ATF7, ATF7-NPFF, ATF7IP, ATF7IP2, ATG10, ATG101, ATG12, ATG13, ATG14, ATG16L1, ATG16L2, ATG2A, ATG2B, ATG3, ATG4A, ATG4B, ATG4C, ATG4D, ATG5, ATG7, ATG9A, ATG9B, ATIC, ATL1,
ATL2, ATL3, ATM, ATMIN, ATN1, ATOH1, ATOH8, ATOSA, ATOSB, ATOX1, ATP10D, ATP11A, ATP11B, ATP11C, ATP13A1, ATP13A2, ATP13A3, ATP13A4, ATP1A1, ATP1A3, ATP1B1, ATP1B2, ATP1B3, ATP23, ATP2A1,
ATP2A2, ATP2A3, ATP2B1, ATP2B2, ATP2B3, ATP2B4, ATP2C1, ATP4A, ATP5F1A, ATP5F1B, ATP5F1C, ATP5F1D, ATP5F1E, ATP5IF1, ATP5MC1, ATP5MC2, ATP5MC3, ATP5ME, ATP5MF, ATP5MF-PTCD1, ATP5MG, ATP5MJ, ATP5MK, ATP5PB, ATP5PD,
ATP5PF, ATP5PO, ATP6AP1, ATP6AP1L, ATP6AP2, ATP6V0A1, ATP6V0A2, ATP6V0B, ATP6V0C, ATP6V0D1, ATP6V0D2, ATP6V0E1, ATP6V0E2, ATP6V1A, ATP6V1B1, ATP6V1B2, ATP6V1C1, ATP6V1C2, ATP6V1D, ATP6V1E1, ATP6V1E2, ATP6V1F, ATP6V1G1, ATP6V1G2, ATP6V1G2-DDX39B,
ATP6V1H, ATP7A, ATP7B, ATP8A1, ATP8A2, ATP8B1, ATP8B2, ATP8B3, ATP8B4, ATP9A, ATP9B, ATPAF1, ATPAF2, ATPSCKMT, ATR, ATRAID, ATRIP, ATRN, ATRNL1, ATRX, ATXN1, ATXN10, ATXN1L, ATXN2, ATXN2L,
ATXN3, ATXN7, ATXN7L1, ATXN7L2, ATXN7L3, ATXN7L3B, AUH, AUNIP, AUP1, AURKA, AURKAIP1, AURKB, AUTS2, AVEN, AVIL, AVL9, AVP, AVPI1, AVPR1A, AVPR2, AXDND1, AXIN1, AXIN2, AXL, AZGP1,
AZI2, AZIN1, AZIN2, AZU1, B2M, B3GALNT1, B3GALNT2, B3GALT2, B3GALT4, B3GALT5, B3GALT6, B3GAT1, B3GAT2, B3GAT3, B3GLCT, B3GNT2, B3GNT3, B3GNT4, B3GNT5, B3GNT7, B3GNT8, B3GNT9, B4GALNT1, B4GALNT2, B4GALNT3,
B4GALNT4, B4GALT1, B4GALT2, B4GALT3, B4GALT4, B4GALT5, B4GALT6, B4GALT7, B4GAT1, B9D1, B9D2, BAAT, BABAM1, BABAM2, BACE1, BACE2, BACH1, BACH2, BAD, BAG1, BAG2, BAG3, BAG4, BAG5, BAG6,
BAHCC1, BAHD1, BAIAP2, BAIAP2L1, BAIAP2L2, BAIAP3, BAK1, BAMBI, BANF1, BANF2, BANK1, BANP, BAP1, BAP18, BARD1, BARHL1, BARHL2, BARX1, BARX2, BASP1, BATF, BATF2, BATF3, BAX, BAZ1A,
BAZ1B, BAZ2A, BAZ2B, BBC3, BBIP1, BBLN, BBOF1, BBOX1, BBS1, BBS10, BBS12, BBS2, BBS4, BBS5, BBS7, BBS9, BBX, BCAM, BCAN, BCAP29, BCAP31, BCAR1, BCAR3, BCAS1, BCAS2,
BCAS3, BCAS4, BCAT1, BCAT2, BCCIP, BCDIN3D, BCHE, BCKDHA, BCKDHB, BCKDK, BCL10, BCL11A, BCL11B, BCL2, BCL2A1, BCL2L1, BCL2L11, BCL2L12, BCL2L13, BCL2L14, BCL2L15, BCL2L2, BCL3, BCL6, BCL6B,
BCL7A, BCL7B, BCL7C, BCL9, BCL9L, BCLAF1, BCO1, BCO2, BCOR, BCORL1, BCR, BCS1L, BDH1, BDH2, BDKRB1, BDKRB2, BDNF, BDP1, BEAN1, BECN1, BEGAIN, BEND3, BEND5, BEND6, BEND7,
BEST1, BEST2, BEST3, BET1, BET1L, BEX1, BEX2, BEX3, BEX4, BFAR, BFSP1, BFSP2, BGLAP, BHLHA15, BHLHA9, BHLHE23, BHLHE40, BHLHE41, BHMT, BHMT2, BICC1, BICD1, BICD2, BICDL1, BICDL2,
BICRA, BICRAL, BID, BIK, BIN1, BIN2, BIN3, BIRC2, BIRC3, BIRC5, BIRC6, BIRC7, BIVM, BIVM-ERCC5, BKGD, BLCAP, BLK, BLM, BLMH, BLNK, BLOC1S1, BLOC1S2, BLOC1S3, BLOC1S4, BLOC1S5,
BLOC1S5-TXNDC5, BLOC1S6, BLTP1, BLTP2, BLTP3A, BLTP3B, BLVRA, BLVRB, BLZF1, BMAL1, BMAL2, BMERB1, BMF, BMI1, BMP1, BMP2, BMP2K, BMP4, BMP6, BMP7, BMP8A, BMP8B, BMPER, BMPR1A, BMPR1B,
BMPR2, BMS1, BNC1, BNC2, BNIP1, BNIP2, BNIP3, BNIP3L, BOC, BOD1, BOD1L1, BOK, BOLA1, BOLA3, BOP1, BORA, BORCS5, BORCS6, BORCS7, BORCS7-ASMT, BORCS8, BPGM, BPHL, BPI, BPIFA2,
BPIFB2, BPIFB3, BPIFC, BPNT1, BPNT2, BPTF, BRAF, BRAP, BRAT1, BRCA1, BRCA2, BRCC3, BRD1, BRD10, BRD2, BRD3, BRD3OS, BRD4, BRD7, BRD8, BRD9, BRF1, BRF2, BRI3, BRI3BP,
BRICD5, BRINP1, BRINP2, BRINP3, BRIP1, BRIX1, BRK1, BRME1, BRMS1, BRMS1L, BROX, BRPF1, BRPF3, BRSK1, BRSK2, BRWD1, BRWD3, BSCL2, BSDC1, BSG, BSN, BSND, BST1, BST2, BSX,
BTAF1, BTBD1, BTBD10, BTBD16, BTBD17, BTBD18, BTBD19, BTBD2, BTBD3, BTBD6, BTBD7, BTBD8, BTBD9, BTC, BTD, BTF3, BTF3L4, BTG1, BTG2, BTG3, BTG4, BTK, BTLA, BTN1A1, BTN2A1,
BTN2A2, BTN3A1, BTN3A2, BTNL8, BTNL9, BTRC, BUB1, BUB1B, BUB3, BUD13, BUD23, BUD31, BYSL, BZW1, BZW2, C10orf105, C10orf143, C10orf53, C10orf67, C10orf71, C10orf90, C11orf21, C11orf24, C11orf52, C11orf65,
C11orf68, C11orf71, C11orf86, C11orf87, C11orf91, C11orf96, C11orf97, C11orf98, C12orf42, C12orf43, C12orf56, C12orf57, C12orf60, C12orf76, C14orf119, C14orf132, C14orf180, C14orf39, C14orf93, C15orf40, C15orf61, C15orf62, C16orf46, C16orf54, C16orf86,
C16orf95, C16orf96, C17orf100, C17orf113, C17orf58, C17orf67, C17orf75, C18orf21, C18orf32, C18orf54, C19orf12, C19orf25, C19orf33, C19orf38, C19orf44, C19orf47, C19orf48P, C19orf53, C19orf67, C19orf73, C19orf81, C19orf84, C1D, C1GALT1, C1GALT1C1,
C1GALT1C1L, C1orf105, C1orf115, C1orf116, C1orf122, C1orf159, C1orf167, C1orf174, C1orf185, C1orf198, C1orf21, C1orf216, C1orf232, C1orf35, C1orf50, C1orf52, C1orf53, C1orf54, C1orf56, C1orf74, C1orf94, C1QBP, C1QC, C1QL1, C1QL2,
C1QL4, C1QTNF1, C1QTNF12, C1QTNF2, C1QTNF3, C1QTNF4, C1QTNF6, C1QTNF8, C1QTNF9, C1R, C1RL, C1S, C2, C20orf141, C20orf144, C20orf203, C20orf204, C20orf96, C21orf58, C21orf91, C22orf23, C22orf31, C22orf39, C22orf42, C22orf46P,
C2CD2, C2CD2L, C2CD3, C2CD4A, C2CD4B, C2CD4C, C2CD5, C2orf15, C2orf42, C2orf68, C2orf69, C2orf72, C2orf76, C2orf80, C2orf81, C2orf92, C3, C3AR1, C3orf18, C3orf36, C3orf38, C3orf49, C3orf52, C3orf62, C3orf70,
C3orf80, C3orf85, C3orf86P, C4BPA, C4BPB, C4orf33, C4orf36, C4orf46, C4orf51, C5, C5AR1, C5AR2, C5orf15, C5orf22, C5orf24, C5orf34, C5orf46, C5orf47, C5orf52, C5orf63, C5orf67, C6, C6orf120, C6orf132, C6orf136,
C6orf141, C6orf15, C6orf47, C6orf52, C6orf58, C6orf62, C6orf89, C7, C7orf25, C7orf57, C8A, C8B, C8G, C8orf33, C8orf34, C8orf44, C8orf48, C8orf58, C8orf74, C8orf76, C8orf82, C8orf88, C9, C9orf40, C9orf43,
C9orf50, C9orf72, C9orf78, C9orf85, CA1, CA10, CA11, CA12, CA13, CA14, CA2, CA3, CA4, CA5A, CA5B, CA8, CAAP1, CAB39, CAB39L, CABCOCO1, CABIN1, CABLES1, CABLES2, CABP1, CABP4,
CABP7, CABYR, CACFD1, CACHD1, CACNA1A, CACNA1B, CACNA1C, CACNA1D, CACNA1E, CACNA1F, CACNA1G, CACNA1H, CACNA1S, CACNA2D1, CACNA2D2, CACNA2D3, CACNA2D4, CACNB1, CACNB2, CACNB3, CACNB4, CACNG1, CACNG2, CACNG3, CACNG4,
CACNG6, CACNG7, CACNG8, CACTIN, CACUL1, CACYBP, CAD, CADM1, CADM2, CADM3, CADM4, CADPS, CADPS2, CAGE1, CALB1, CALB2, CALCB, CALCOCO1, CALCOCO2, CALCRL, CALD1, CALHM2, CALHM5, CALHM6, CALM1,
CALM2, CALM3, CALML4, CALR, CALR3, CALU, CAMK1, CAMK1D, CAMK1G, CAMK2A, CAMK2B, CAMK2D, CAMK2G, CAMK2N1, CAMK2N2, CAMK4, CAMKK2, CAMKMT, CAMKV, CAMLG, CAMP, CAMSAP1, CAMSAP2, CAMSAP3, CAMTA1,
CAMTA2, CAND1, CAND2, CANT1, CANX, CAP1, CAP2, CAPG, CAPN1, CAPN10, CAPN11, CAPN12, CAPN13, CAPN14, CAPN15, CAPN2, CAPN5, CAPN6, CAPN7, CAPN8, CAPN9, CAPNS1, CAPRIN1, CAPRIN2, CAPS,
CAPS2, CAPZA1, CAPZA2, CAPZB, CARD10, CARD11, CARD14, CARD16, CARD19, CARD8, CARD9, CARF, CARHSP1, CARINH, CARM1, CARMIL1, CARMIL2, CARMIL3, CARNMT1, CARNS1, CARS1, CARS2, CARTPT, CASC3, CASD1,
CASK, CASKIN1, CASKIN2, CASP10, CASP2, CASP3, CASP4, CASP6, CASP7, CASP8, CASP9, CASS4, CAST, CASTOR1, CASTOR3P, CASZ1, CAT, CATIP, CATSPER1, CATSPER2, CATSPER4, CATSPERD, CATSPERE, CATSPERG, CATSPERQ,
CATSPERZ, CAV1, CAV2, CAVIN1, CAVIN2, CBARP, CBFA2T2, CBFA2T3, CBFB, CBL, CBLB, CBLC, CBLL1, CBLN1, CBLN2, CBLN3, CBR1, CBR3, CBR4, CBX1, CBX2, CBX3, CBX4, CBX5, CBX6,
CBX7, CBX8, CBY1, CBY2, CC2D1A, CC2D1B, CC2D2A, CC2D2B, CCAR1, CCAR2, CCBE1, CCDC102A, CCDC102B, CCDC106, CCDC107, CCDC110, CCDC112, CCDC116, CCDC117, CCDC12, CCDC120, CCDC121, CCDC122, CCDC124, CCDC125,
CCDC126, CCDC127, CCDC13, CCDC134, CCDC136, CCDC137, CCDC138, CCDC14, CCDC141, CCDC142, CCDC144A, CCDC144NL, CCDC146, CCDC148, CCDC149, CCDC15, CCDC150, CCDC152, CCDC154, CCDC157, CCDC158, CCDC159, CCDC163, CCDC166, CCDC167,
CCDC169, CCDC17, CCDC170, CCDC171, CCDC174, CCDC175, CCDC177, CCDC178, CCDC18, CCDC180, CCDC181, CCDC183, CCDC184, CCDC186, CCDC191, CCDC192, CCDC194, CCDC196, CCDC198, CCDC22, CCDC24, CCDC25, CCDC27, CCDC28A, CCDC28A-AS1,
CCDC28B, CCDC3, CCDC30, CCDC32, CCDC33, CCDC34, CCDC38, CCDC39, CCDC40, CCDC42, CCDC43, CCDC47, CCDC50, CCDC51, CCDC57, CCDC59, CCDC6, CCDC61, CCDC63, CCDC66, CCDC68, CCDC69, CCDC7, CCDC70, CCDC71,
CCDC71L, CCDC74B, CCDC77, CCDC78, CCDC8, CCDC80, CCDC81, CCDC82, CCDC83, CCDC85A, CCDC85B, CCDC85C, CCDC86, CCDC87, CCDC88A, CCDC88B, CCDC88C, CCDC89, CCDC9, CCDC90B, CCDC91, CCDC92, CCDC93, CCDC97, CCDC9B,
CCER2, CCHCR1, CCK, CCKAR, CCKBR, CCL15, CCL15-CCL14, CCL16, CCL17, CCL2, CCL20, CCL22, CCL24, CCL25, CCL27, CCL4, CCL8, CCM2, CCM2L, CCN1, CCN2, CCN3, CCN5, CCNA2, CCNB1,
CCNB1IP1, CCNB2, CCNB3, CCNC, CCND1, CCND2, CCND3, CCNDBP1, CCNE1, CCNE2, CCNF, CCNG1, CCNG2, CCNH, CCNI, CCNI2, CCNJ, CCNJL, CCNK, CCNL1, CCNL2, CCNO, CCNT1, CCNT2, CCNY,
CCNYL1, CCP110, CCPG1, CCR1, CCR10, CCR4, CCR5, CCR7, CCR9, CCRL2, CCS, CCSAP, CCSER1, CCSER2, CCT2, CCT3, CCT4, CCT5, CCT6A, CCT6B, CCT7, CCT8, CCZ1, CCZ1B, CD101,
CD109, CD14, CD151, CD160, CD163L1, CD164, CD164L2, CD19, CD1D, CD200, CD207, CD209, CD22, CD226, CD24, CD247, CD248, CD27, CD274, CD276, CD28, CD2AP, CD2BP2, CD300LB, CD300LG,
CD302, CD320, CD34, CD36, CD37, CD38, CD4, CD40, CD44, CD46, CD47, CD48, CD5, CD52, CD53, CD55, CD58, CD59, CD6, CD63, CD68, CD69, CD70, CD72, CD74,
CD79A, CD79B, CD80, CD81, CD82, CD83, CD84, CD86, CD8A, CD9, CD99, CD99L2, CDA, CDADC1, CDAN1, CDC123, CDC14A, CDC14B, CDC16, CDC20, CDC20B, CDC23, CDC25A, CDC25B, CDC25C,
CDC26, CDC27, CDC34, CDC37, CDC37L1, CDC40, CDC42, CDC42BPA, CDC42BPB, CDC42BPG, CDC42EP1, CDC42EP2, CDC42EP3, CDC42EP4, CDC42EP5, CDC42SE1, CDC42SE2, CDC45, CDC50A, CDC5L, CDC6, CDC7, CDC73, CDCA2, CDCA3,
CDCA4, CDCA5, CDCA7, CDCA7L, CDCA8, CDCP1, CDH1, CDH10, CDH11, CDH12, CDH13, CDH15, CDH17, CDH2, CDH22, CDH23, CDH24, CDH4, CDH6, CDH8, CDHR1, CDHR2, CDHR3, CDHR4, CDIN1,
CDIP1, CDIPT, CDK1, CDK10, CDK11A, CDK11B, CDK12, CDK13, CDK14, CDK15, CDK16, CDK17, CDK18, CDK19, CDK2, CDK20, CDK2AP1, CDK2AP2, CDK3, CDK4, CDK5, CDK5R1, CDK5R2, CDK5RAP1, CDK5RAP2,
CDK5RAP3, CDK6, CDK7, CDK8, CDK9, CDKAL1, CDKL1, CDKL2, CDKL3, CDKL4, CDKL5, CDKN1A, CDKN1B, CDKN1C, CDKN2A, CDKN2AIP, CDKN2B, CDKN2C, CDKN2D, CDKN3, CDNF, CDO1, CDON, CDPF1, CDR2,
CDR2L, CDS1, CDS2, CDT1, CDV3, CDX1, CDX2, CDYL, CDYL2, CEACAM1, CEACAM16, CEACAM18, CEACAM19, CEACAM21, CEACAM4, CEACAM5, CEACAM7, CEACAM8, CEBPA, CEBPB, CEBPD, CEBPE, CEBPG, CEBPZ, CEBPZOS,
CECR2, CELA2A, CELA2B, CELF1, CELF2, CELF3, CELF4, CELF6, CELSR1, CELSR2, CELSR3, CEMIP, CEMIP2, CEMP1, CENATAC, CEND1, CENPA, CENPB, CENPBD1P, CENPC, CENPE, CENPF, CENPH, CENPI, CENPK,
CENPL, CENPM, CENPN, CENPO, CENPP, CENPQ, CENPS, CENPS-CORT, CENPT, CENPU, CENPV, CENPW, CENPX, CEP104, CEP112, CEP120, CEP126, CEP128, CEP131, CEP135, CEP15, CEP152, CEP162, CEP164, CEP170,
CEP170B, CEP19, CEP192, CEP20, CEP250, CEP290, CEP295, CEP295NL, CEP350, CEP41, CEP43, CEP44, CEP55, CEP57, CEP57L1, CEP63, CEP68, CEP70, CEP72, CEP76, CEP78, CEP83, CEP85, CEP85L, CEP89,
CEP95, CEP97, CEPT1, CER1, CERCAM, CERK, CERKL, CERS1, CERS2, CERS4, CERS5, CERS6, CERT1, CES1, CES2, CES3, CES4A, CES5A, CETN1, CETN2, CETN3, CFAP100, CFAP119, CFAP126, CFAP141,
CFAP144, CFAP161, CFAP184, CFAP20, CFAP206, CFAP20DC, CFAP210, CFAP221, CFAP251, CFAP263, CFAP276, CFAP298, CFAP298-TCP10L, CFAP299, CFAP300, CFAP36, CFAP410, CFAP418, CFAP43, CFAP45, CFAP46, CFAP52, CFAP53, CFAP54, CFAP57,
CFAP58, CFAP61, CFAP65, CFAP68, CFAP69, CFAP70, CFAP73, CFAP74, CFAP90, CFAP91, CFAP92, CFAP96, CFAP97, CFAP97D1, CFAP99, CFB, CFD, CFDP1, CFH, CFHR3, CFHR4, CFHR5, CFI, CFL1, CFL2,
CFLAR, CFP, CFTR, CGAS, CGB1, CGB2, CGB7, CGGBP1, CGN, CGNL1, CGREF1, CGRRF1, CH25H, CHAC1, CHAC2, CHAF1A, CHAF1B, CHAMP1, CHAT, CHCHD1, CHCHD10, CHCHD2, CHCHD3, CHCHD4, CHCHD5,
CHCHD6, CHCHD7, CHCT1, CHD1, CHD1L, CHD2, CHD3, CHD4, CHD5, CHD6, CHD7, CHD8, CHD9, CHDH, CHEK1, CHEK2, CHERP, CHFR, CHGA, CHGB, CHI3L2, CHIA, CHIC1, CHIC2, CHID1,
CHIT1, CHKA, CHKB, CHKB-CPT1B, CHL1, CHLSN, CHM, CHML, CHMP1A, CHMP1B, CHMP2A, CHMP2B, CHMP3, CHMP4A, CHMP4B, CHMP4C, CHMP5, CHMP6, CHMP7, CHN1, CHN2, CHORDC1, CHP1, CHP2, CHPF,
CHPF2, CHPT1, CHRAC1, CHRD, CHRDL2, CHRM1, CHRM2, CHRM3, CHRM4, CHRM5, CHRNA1, CHRNA2, CHRNA3, CHRNA4, CHRNA5, CHRNA7, CHRNA9, CHRNB1, CHRNB2, CHRNB4, CHRND, CHRNE, CHST1, CHST10, CHST11,
CHST12, CHST13, CHST14, CHST15, CHST2, CHST3, CHST6, CHST7, CHST8, CHSY1, CHSY3, CHTF18, CHTF8, CHTOP, CHUK, CHURC1, CHURC1-FNTB, CIAO1, CIAO2A, CIAO2B, CIAO3, CIAPIN1, CIART, CIB1, CIB2,
CIB4, CIBAR1, CIBAR2, CIC, CIDEB, CIDEC, CIITA, CILK1, CILP, CILP2, CIMAP1A, CIMAP1B, CIMAP1C, CIMAP2, CIMAP3, CIMIP2A, CIMIP2C, CIMIP4, CIMIP5, CIMIP6, CINP, CIP2A, CIPC, CIRBP, CIRSR,
CISD1, CISD2, CISD3, CISH, CIT, CITED1, CITED2, CITED4, CIZ1, CKAP2, CKAP2L, CKAP4, CKAP5, CKB, CKLF, CKLF-CMTM1, CKM, CKMT2, CKS1B, CKS2, CLASP1, CLASP2, CLASRP, CLBA1, CLC,
CLCA1, CLCC1, CLCF1, CLCN1, CLCN2, CLCN3, CLCN4, CLCN5, CLCN6, CLCN7, CLCNKA, CLDN1, CLDN11, CLDN12, CLDN14, CLDN15, CLDN16, CLDN2, CLDN23, CLDN25, CLDN3, CLDN34, CLDN4, CLDN6, CLDN7,
CLDN9, CLDND1, CLDND2, CLEC10A, CLEC11A, CLEC16A, CLEC17A, CLEC1A, CLEC20A, CLEC2B, CLEC2D, CLEC3B, CLEC4G, CLECL1, CLGN, CLHC1, CLIC1, CLIC2, CLIC3, CLIC4, CLIC5, CLIC6, CLINT1, CLIP1, CLIP2,
CLIP4, CLK1, CLK2, CLK3, CLK4, CLLU1-AS1, CLMB, CLMN, CLMP, CLN3, CLN5, CLN6, CLN8, CLNK, CLNS1A, CLOCK, CLP1, CLPB, CLPP, CLPSL1, CLPSL2, CLPTM1, CLPTM1L, CLPX, CLRN1,
CLSPN, CLSTN1, CLSTN2, CLSTN3, CLTA, CLTB, CLTC, CLTCL1, CLU, CLUH, CLUL1, CLVS1, CLVS2, CLXN, CLYBL, CMA1, CMAS, CMBL, CMC1, CMC2, CMC4, CMIP, CMPK1, CMPK2, CMSS1,
CMTM3, CMTM4, CMTM5, CMTM6, CMTM7, CMTM8, CMTR1, CMTR2, CNBD2, CNBP, CNDP2, CNEP1R1, CNGA1, CNGA3, CNGA4, CNIH1, CNIH2, CNIH3, CNIH4, CNKSR1, CNKSR2, CNKSR3, CNN1, CNN2, CNN3,
CNNM1, CNNM2, CNNM3, CNNM4, CNOT1, CNOT10, CNOT11, CNOT12, CNOT2, CNOT3, CNOT4, CNOT6, CNOT6L, CNOT7, CNOT8, CNOT9, CNP, CNPPD1, CNPY1, CNPY2, CNPY3, CNPY4, CNR1, CNRIP1, CNST,
CNTD1, CNTF, CNTFR, CNTLN, CNTN1, CNTN2, CNTN4, CNTN5, CNTN6, CNTNAP1, CNTNAP2, CNTNAP4, CNTNAP5, CNTRL, CNTROB, COA1, COA3, COA4, COA5, COA6, COA7, COA8, COASY, COBL, COBLL1,
COCH, COG1, COG2, COG3, COG4, COG5, COG6, COG7, COG8, COIL, COL11A1, COL11A2, COL12A1, COL13A1, COL14A1, COL16A1, COL18A1, COL19A1, COL1A1, COL1A2, COL20A1, COL22A1, COL23A1, COL25A1, COL26A1,
COL27A1, COL2A1, COL3A1, COL4A1, COL4A2, COL4A3, COL4A4, COL4A5, COL4A6, COL5A1, COL5A2, COL5A3, COL6A1, COL6A2, COL6A3, COL6A5, COL7A1, COL8A1, COL8A2, COL9A1, COL9A2, COL9A3, COLEC10, COLEC11, COLEC12,
COLGALT1, COLGALT2, COLQ, COMMD1, COMMD10, COMMD2, COMMD3, COMMD3-BMI1, COMMD4, COMMD5, COMMD6, COMMD7, COMMD8, COMMD9, COMT, COMTD1, COP1, COPA, COPB1, COPB2, COPE, COPG1, COPG2, COPRS, COPS2,
COPS3, COPS4, COPS5, COPS6, COPS7A, COPS7B, COPS8, COPS9, COPZ1, COQ10A, COQ10B, COQ2, COQ3, COQ4, COQ5, COQ6, COQ7, COQ8A, COQ8B, COQ9, CORO1A, CORO1B, CORO1C, CORO2A, CORO2B,
CORO6, CORO7, CORO7-PAM16, COTL1, COX10, COX11, COX14, COX15, COX16, COX17, COX18, COX19, COX20, COX4I1, COX5A, COX5B, COX6A1, COX6B1, COX6B2, COX6C, COX7A1, COX7A2, COX7A2L, COX7B, COX7C,
COX8A, COXFA4, COXFA4L2, COXFA4L3, CP, CPA4, CPA5, CPAMD8, CPAP, CPB1, CPB2, CPD, CPE, CPEB1, CPEB2, CPEB3, CPEB4, CPED1, CPLANE1, CPLANE2, CPLX1, CPLX2, CPLX3, CPM, CPN1,
CPN2, CPNE1, CPNE2, CPNE3, CPNE4, CPNE5, CPNE6, CPNE7, CPNE8, CPNE9, CPO, CPOX, CPPED1, CPQ, CPS1, CPSF1, CPSF2, CPSF3, CPSF4, CPSF4L, CPSF6, CPSF7, CPT1A, CPT1B, CPT1C,
CPT2, CPTP, CPVL, CPXM1, CR1L, CR2, CRABP1, CRABP2, CRACD, CRACDL, CRACR2A, CRACR2B, CRADD, CRAMP1, CRAT, CRB2, CRB3, CRBN, CRCP, CREB1, CREB3, CREB3L1, CREB3L2, CREB3L3, CREB3L4,
CREB5, CREBBP, CREBL2, CREBRF, CREBZF, CREG1, CREG2, CRELD1, CRELD2, CREM, CRH, CRHR1, CRIM1, CRIP1, CRIP2, CRIP3, CRIPAK, CRIPT, CRIPTO, CRISP1, CRISPLD1, CRISPLD2, CRK, CRKL, CRLF1,
CRLF2, CRLF3, CRLS1, CRMP1, CRNKL1, CROCC, CROCC2, CROT, CRP, CRPPA, CRTAC1, CRTAM, CRTAP, CRTC1, CRTC2, CRTC3, CRY1, CRY2, CRYAB, CRYBA2, CRYBB1, CRYBB2, CRYBG1, CRYBG2, CRYBG3,
CRYGB, CRYGC, CRYGN, CRYGS, CRYL1, CRYM, CRYZ, CRYZL1, CS, CSAD, CSAG1, CSDC2, CSDE1, CSE1L, CSF1, CSF2, CSF2RA, CSF2RB, CSF3, CSGALNACT1, CSGALNACT2, CSHL1, CSK, CSKMT, CSMD1,
CSMD2, CSMD3, CSNK1A1, CSNK1D, CSNK1E, CSNK1G1, CSNK1G2, CSNK1G3, CSNK2A1, CSNK2A2, CSNK2B, CSPG4, CSPG5, CSPP1, CSRNP1, CSRNP2, CSRNP3, CSRP1, CSRP2, CST3, CST6, CST9, CSTA, CSTB, CSTF1,
CSTF2, CSTF2T, CSTF3, CSTPP1, CT62, CT83, CTBP1, CTBP2, CTBS, CTC1, CTCF, CTCFL, CTDNEP1, CTDP1, CTDSP1, CTDSP2, CTDSPL, CTDSPL2, CTF1, CTH, CTHRC1, CTIF, CTNNA1, CTNNA2, CTNNA3
